Organism: Danio rerio
Source: Gene Ontology annotations
Aspect: biological process
Evidence codes: ISS sequence or structural similarity

Genes annotated directly (1):
- ythdf2 (YTH N6-methyladenosine RNA binding protein F2): involved in, ISS

GO term: spermatogonial cell division
The mitotic divisions of the primary spermatogonial cell (a primordial male germ cell) to form secondary spermatogonia (primary spermatocytes).
Identifier: GO:0007284
Synonyms: spermatogonium division
Parent terms: is a cell division; part of spermatogenesis
